Phenotype: chemical compound accumulation: absent (1-phosphatidyl-1D-myo-inositol 3,5-bisphosphate)
Species: Saccharomyces cerevisiae S288C
Database: Saccharomyces Genome Database phenotype annotations
Parent terms: is a chemical compound accumulation: absent

Genes whose perturbation gives this phenotype (1):
- FAB1 (1-phosphatidylinositol-3-phosphate 5-kinase): conditional, classical genetics, elevated temperature (37°C) | hyperosmotic shock (0.9 M NaCl, levels undetectable after 5 minutes PMID:9763421; conditional, classical genetics, permissive temperature (24°C) | hyperosmotic shock (0.9 M Na, virtually undetectable PMID:9763421; null, classical genetics, hyperosmotic shock (0.9 M NaCl), levels undetectable PMID:9763421; 2 more
